GO term: protein import into peroxisome matrix, translocation
Species: Sus scrofa
Database: Gene Ontology annotations
Description: The process in which proteins are moved across the peroxisomal membrane into the matrix. It is likely that the peroxisome targeting sequence receptor remains associated with cargo proteins during translocation.
Identifier: GO:0016561
Synonyms: peroxisome matrix protein import, translocation; protein translocation during peroxisome matrix protein import; protein translocation during protein import into peroxisome matrix; protein translocation during protein transport into peroxisome matrix; protein transport into peroxisome matrix, translocation
Parent terms: is a intracellular protein transmembrane transport; part of protein import into peroxisome matrix
Aspect: biological process
Evidence codes: IEA electronic annotation

Genes annotated directly (1):
- PEX6 (peroxisomal biogenesis factor 6): involved in, IEA
